Gene group: Ext1-ext2 complex (EXT1-EXT2)
Species: Drosophila melanogaster
Database: FlyBase gene groups
Identifier: FBgg0001998

Members (2):
- sotv (sister of tout-velu)
- ttv (tout-velu)
